Organism: Homo sapiens
Source: DSigDB
Evidence: text mining of abstracts

Genes named with it (1):
- IFNA17 (interferon alpha 17): PMID 22277474, 22568144, 24679544, 23533854, 20702046

Compound: Inosiplex
